GO0006935 chemotaxis
Mus musculus, miEAA, miRWalk GO mature

microRNAs (31):
- mmu-miR-181a-5p
- mmu-miR-362-5p
- mmu-miR-219a-5p
- mmu-miR-494-3p
- mmu-miR-27b-3p
- mmu-miR-26a-5p
- mmu-miR-24-3p
- mmu-miR-541-5p
- mmu-miR-19b-3p
- mmu-miR-340-5p
- mmu-miR-122-5p
- mmu-miR-200a-3p
- mmu-miR-190a-5p
- mmu-miR-34b-5p
- mmu-miR-200c-3p
- mmu-miR-124-3p
- mmu-miR-31-5p
- mmu-miR-297a-5p
- mmu-miR-429-3p
- mmu-miR-301b-3p
- mmu-miR-140-5p
- mmu-miR-223-3p
- mmu-let-7b-5p
- mmu-miR-149-5p
- mmu-miR-200b-3p
- mmu-miR-222-3p
- mmu-miR-9-5p
- mmu-miR-15a-5p
- mmu-miR-758-3p
- mmu-miR-221-3p
- mmu-miR-17-5p
